Pathway: prostanoid metabolic pathway
Species: Rattus norvegicus
Database: Rat Genome Database Pathway Ontology annotations
Description: Those enzymatic reactions involved in the synthesis, utilization or degradation of prostanoids, a class of eicosanoids that contains the prostaglandins, the thromboxanes and prostacycline.
Identifier: PW:0001240
Parent terms: is a eicosanoid metabolic pathway
Child terms with annotated genes: prostaglandin metabolic pathway (10); thromboxane metabolic pathway (1); prostacyclin metabolic pathway (1); prostanoid biosynthetic pathway (14)
Evidence codes: IDA direct assay

Genes annotated directly (1):
- Hpgds (hematopoietic prostaglandin D synthase): IDA PMID:9323136

Further genes annotated to more specific terms (13):
- Akr1a1 (aldo-keto reductase family 1 member A1)
- Akr1b1 (aldo-keto reductase family 1 member B1)
- Akr1c3 (aldo-keto reductase family 1, member C3)
- Cbr1 (carbonyl reductase 1)
- Prxl2b (peroxiredoxin like 2B)
- Ptgds (prostaglandin D2 synthase)
- Ptges (prostaglandin E synthase)
- Ptges2 (prostaglandin E synthase 2)
- Ptges3 (prostaglandin E synthase 3)
- Ptgis (prostaglandin I2 synthase)
- Ptgs1 (prostaglandin-endoperoxide synthase 1)
- Ptgs2 (prostaglandin-endoperoxide synthase 2)
- Tbxas1 (thromboxane A synthase 1)
